NON RARE IN EUROPE: Glucose-6-phosphate-dehydrogenase deficiency ORPHA:362
Homo sapiens, Enrichr library Orphanet Augmented 2021

Set type: genes associated with a disease
Resource: http://www.orphadata.org/

Genes (101):
- PPP4C (protein phosphatase 4 catalytic subunit)
- NACC1 (nucleus accumbens associated 1)
- TKT (transketolase)
- IKBKG (inhibitor of nuclear factor kappa B kinase regulatory subunit gamma)
- SZRD1 (SUZ RNA binding domain containing 1)
- RPS6KA4 (ribosomal protein S6 kinase A4)
- CANT1 (calcium activated nucleotidase 1)
- TEKTIP1 (tektin bundle interacting protein 1)
- SCAF1 (SR-related CTD associated factor 1)
- YDJC (YdjC chitooligosaccharide deacetylase homolog)
- SF3A2 (splicing factor 3a subunit 2)
- ADRM1 (ADRM1 26S proteasome ubiquitin receptor)
- CFL1 (cofilin 1)
- UNC45A (unc-45 myosin chaperone A)
- NCLN (nicalin)
- NOC4L (nucleolar complex associated 4 homolog)
- SLC38A12 (solute carrier family 38 member 12)
- ALDOA (aldolase, fructose-bisphosphate A)
- DRAP1 (DR1 associated protein 1)
- SART1 (spliceosome associated factor 1, recruiter of U4/U6.U5 tri-snRNP)
- GPAA1 (glycosylphosphatidylinositol anchor attachment 1)
- ADISSP (adipose secreted signaling protein)
- TAF6 (TATA-box binding protein associated factor 6)
- CHMP1A (charged multivesicular body protein 1A)
- ZDHHC12 (zDHHC palmitoyltransferase 12)
- SIRT6 (sirtuin 6)
- PRKCSH (PRKCSH beta subunit of glucosidase II)
- ERF (ETS2 repressor factor)
- NELFB (negative elongation factor complex member B)
- ARMC7 (armadillo repeat containing 7)
- MBOAT7 (membrane bound acylglycerophosphatidylinositol O-acyltransferase MBOAT7)
- PCNX3 (pecanex 3)
- RAVER1 (ribonucleoprotein, PTB binding 1)
- ZYX (zyxin)
- SF3B4 (splicing factor 3b subunit 4)
- PPP1CA (protein phosphatase 1 catalytic subunit alpha)
- AP2S1 (adaptor related protein complex 2 subunit sigma 1)
- ZNF865 (zinc finger protein 865)
- SPATA2L (spermatogenesis associated 2 like)
- DPP3 (dipeptidyl peptidase 3)
- SLC1A5 (solute carrier family 1 member 5)
- ACTN4 (actinin alpha 4)
- U2AF2 (U2 small nuclear RNA auxiliary factor 2)
- SCYL1 (SCY1 like pseudokinase 1)
- SLC4A2 (solute carrier family 4 member 2)
- ZNF628 (zinc finger protein 628)
- SLC52A2 (solute carrier family 52 member 2)
- BAX (BCL2 associated X, apoptosis regulator)
- RAB5C (RAB5C, member RAS oncogene family)
- GPR137 (G protein-coupled receptor 137)
- PGD (phosphogluconate dehydrogenase)
- ZNF598 (zinc finger protein 598, E3 ubiquitin ligase)
- IMPDH1 (inosine monophosphate dehydrogenase 1)
- ABHD16B (abhydrolase domain containing 16B)
- KLF16 (KLF transcription factor 16)
- ABCD1 (ATP binding cassette subfamily D member 1)
- TPD52L2 (TPD52 like 2)
- GET3 (guided entry of tail-anchored proteins factor 3, ATPase)
- PFN1 (profilin 1)
- LASP1 (LIM and SH3 protein 1)
- TRAF7 (TNF receptor associated factor 7)
- ZBTB45 (zinc finger and BTB domain containing 45)
- GNB2 (G protein subunit beta 2)
- SHKBP1 (SH3KBP1 binding protein 1)
- FLII (FLII actin remodeling protein)
- SLC75A1 (solute carrier family 75 member 1)
- RAB35 (RAB35, member RAS oncogene family)
- CCDC137 (coiled-coil domain containing 137)
- PPP6R1 (protein phosphatase 6 regulatory subunit 1)
- CSK (C-terminal Src kinase)
- G6PD (glucose-6-phosphate dehydrogenase)
- RAB1B (RAB1B, member RAS oncogene family)
- HGS (hepatocyte growth factor-regulated tyrosine kinase substrate)
- AP2A1 (adaptor related protein complex 2 subunit alpha 1)
- RPUSD1 (RNA pseudouridine synthase domain containing 1)
- RBM42 (RNA binding motif protein 42)
- UBTD1 (ubiquitin domain containing 1)
- SNAPC2 (small nuclear RNA activating complex polypeptide 2)
- TALDO1 (transaldolase 1)
- PRELID1 (PRELI domain containing 1)
- DCAF15 (DDB1 and CUL4 associated factor 15)
- ZC3H3 (zinc finger CCCH-type containing 3)
- REEP4 (receptor accessory protein 4)
- SLC10A3 (solute carrier family 10 member 3)
- TBC1D10B (TBC1 domain family member 10B)
- DDX41 (DEAD-box helicase 41)
- SBNO2 (strawberry notch homolog 2)
- ARHGDIA (Rho GDP dissociation inhibitor alpha)
- SH3GL1 (SH3 domain containing GRB2 like 1, endophilin A2)
- TFE3 (transcription factor binding to IGHM enhancer 3)
- RNF40 (ring finger protein 40)
- PTBP1 (polypyrimidine tract binding protein 1)
- NDOR1 (NADPH dependent diflavin oxidoreductase 1)
- UBALD1 (UBA like domain containing 1)
- ZNF668 (zinc finger protein 668)
- FLNA (filamin A)
- CAPNS1 (calpain small subunit 1)
- ACD (ACD shelterin complex subunit and telomerase recruitment factor)
- CORO1B (coronin 1B)
- IRAK1 (interleukin 1 receptor associated kinase 1)
- RNPEP (arginyl aminopeptidase)
